negative regulation of keratinocyte proliferation
Mus musculus, miEAA, miRPathDB GO Biological process mature

microRNAs (12):
mmu-miR-449b mmu-miR-34c-5p mmu-miR-34a-5p mmu-miR-449a-5p mmu-miR-582-5p mmu-miR-449c-5p mmu-miR-135b-5p mmu-miR-532-5p mmu-miR-511-5p mmu-miR-135a-5p mmu-miR-23b-3p mmu-miR-23a-3p
